salivary gland duct primordium
Drosophila melanogaster, Alliance of Genome Resources curated wild-type expression

A(n) primordium that develops into some embryonic/larval salivary gland duct. It develops from some salivary gland duct anlage.

Identifier: FBbt:00005531
Parent terms: is a developing embryonic structure; is a primordium; is a ventral ectoderm derivative; part of presumptive embryonic salivary gland; part of early extended germ band embryo

Genes expressed here (20):
- bond (james bond): (embryonic stage 12, RNA in situ); (embryonic stage 11, RNA in situ)
- Btk (Bruton tyrosine kinase): (embryonic stage 12, RNA in situ); (embryonic stage 11, RNA in situ)
- Cda4 (Chitin deacetylase-like 4): (embryonic stage 12, RNA in situ); (embryonic stage 11, RNA in situ)
- CG13185 (uncharacterized protein): (embryonic stage 12, RNA in situ); (embryonic stage 11, RNA in situ)
- CG1371 (uncharacterized protein): (embryonic stage 12, RNA in situ); (embryonic stage 11, RNA in situ)
- CG4281 (uncharacterized protein): (embryonic stage 11, RNA in situ); (embryonic stage 12, RNA in situ)
- CG8483 (uncharacterized protein): (embryonic stage 11, RNA in situ); (embryonic stage 12, RNA in situ)
- CG9302 (uncharacterized protein): (embryonic stage 12, RNA in situ); (embryonic stage 11, RNA in situ)
- Dg (Dystroglycan): (embryonic stage 14, immunohistochemistry) PMID:17215867; (embryonic stage 12, immunohistochemistry) PMID:17215867; 2 more
- drm (drumstick): (embryonic stage 12, RNA in situ); (embryonic stage 11, RNA in situ)
- GlcAT-P (Glucuronyltransferase P): (embryonic stage 11, RNA in situ); (embryonic stage 12, RNA in situ)
- mey (morpheyus): (embryonic stage 11, RNA in situ); (embryonic stage 12, RNA in situ)
- Mnt (Mnt): (embryonic stage 12, RNA in situ); (embryonic stage 11, RNA in situ)
- Ns2 (Nucleostemin 2): (embryonic stage 11, RNA in situ); (embryonic stage 12, RNA in situ)
- odd (odd skipped): (embryonic stage 11, immunohistochemistry) PMID:10960790; (embryonic stage 12, immunohistochemistry) PMID:10960790; 1 more
- Pcyt1 (Phosphocholine cytidylyltransferase 1): (embryonic stage 12, RNA in situ); (embryonic stage 11, RNA in situ)
- shg (shotgun): (embryonic stage 12, RNA in situ); (embryonic stage 11, RNA in situ)
- Spn43Aa (Serpin 43Aa): (embryonic stage 11, RNA in situ); (embryonic stage 12, RNA in situ)
- SrpRalpha (Signal recognition particle receptor alpha): (embryonic stage 11, RNA in situ); (embryonic stage 12, RNA in situ)
- trh (trachealess): (embryonic stage 12, immunohistochemistry) PMID:10704884; (embryonic stage 14, immunohistochemistry) PMID:10704884; 2 more
